# Venezuelan equine encephalitis virus excised_polyprotein 1..757

Organism: Homo sapiens
Source: Enrichr library Virus-Host PPI P-HIPSTer 2020
Set type: human proteins that interact, or are predicted to interact, with a virus or viral protein
Resource: http://phipster.org/

Genes (29):
- YWHAB (tyrosine 3-monooxygenase/tryptophan 5-monooxygenase activation protein beta)
- YWHAZ (tyrosine 3-monooxygenase/tryptophan 5-monooxygenase activation protein zeta)
- VARS1 (valyl-tRNA synthetase 1)
- TP53 (tumor protein p53)
- STAT1 (signal transducer and activator of transcription 1)
- HSPA4 (heat shock protein family A (Hsp70) member 4)
- ITGA4 (integrin subunit alpha 4)
- BRCA1 (BRCA1 DNA repair associated)
- VCAM1 (vascular cell adhesion molecule 1)
- EGFR (epidermal growth factor receptor)
- ELAVL1 (ELAV like RNA binding protein 1)
- LILRB1 (leukocyte immunoglobulin like receptor B1)
- YWHAE (tyrosine 3-monooxygenase/tryptophan 5-monooxygenase activation protein epsilon)
- TERF2 (telomeric repeat binding factor 2)
- SMAD3 (SMAD family member 3)
- ATM (ATM serine/threonine kinase)
- CUL3 (cullin 3)
- AP2A1 (adaptor related protein complex 2 subunit alpha 1)
- BAG3 (BAG cochaperone 3)
- YWHAH (tyrosine 3-monooxygenase/tryptophan 5-monooxygenase activation protein eta)
- CTNNB1 (catenin beta 1)
- SFN (stratifin)
- TERF1 (telomeric repeat binding factor 1)
- GRB2 (growth factor receptor bound protein 2)
- TAP2 (transporter 2, ATP binding cassette subfamily B member)
- SRC (SRC proto-oncogene, non-receptor tyrosine kinase)
- STAT3 (signal transducer and activator of transcription 3)
- YWHAQ (tyrosine 3-monooxygenase/tryptophan 5-monooxygenase activation protein theta)
- YWHAG (tyrosine 3-monooxygenase/tryptophan 5-monooxygenase activation protein gamma)
